Phenotype: enhanced contextual conditioning behavior
Species: Mus musculus
Database: Mouse Genome Informatics, Mammalian Phenotype annotations of single-gene genotypes
Description: increase in the ability of an animal to learn and remember an association between an aversive experience (the unconditioned stimulus (US), usually a shock) and the neutral, unchanging environment (the conditioned stimulus (CS), or the environmental context in this case)
Identifier: MP:0009453
Synonyms: enhanced contextual fear conditioning
Parent terms: is a abnormal contextual conditioning behavior; is a enhanced conditioning behavior

Genes whose perturbation gives this phenotype (41):
- Aadacl4 (arylacetamide deacetylase like 4): Aadacl4<em1(IMPC)Ccpcz>/Aadacl4<em1(IMPC)Ccpcz>
- Btbd9 (BTB domain containing 9): Btbd9<Gt(RRE078)Byg>/Btbd9<Gt(RRE078)Byg> PMID:22536397
- Bud13 (BUD13 homolog): Bud13<em1(IMPC)Ccpcz>/Bud13<+>
- C3 (complement component 3): C3<tm1Crr>/C3<tm1Crr> PMID:26400934
- Cacna1c (calcium channel, voltage-dependent, L type, alpha 1C subunit): Cacna1c<tm2Itl>/Cacna1c<+> PMID:21878566
- Cacna2d1 (calcium channel, voltage-dependent, alpha2/delta subunit 1): Cacna2d1<em1(IMPC)Mbp>/Cacna2d1<em1(IMPC)Mbp>
- Cacnb3 (calcium channel, voltage-dependent, beta 3 subunit): Cacnb3<tm1Hssh>/Cacnb3<tm1Hssh> PMID:18339621
- Cartpt (CART prepropeptide): Cartpt<em1(IMPC)Mbp>/Cartpt<em1(IMPC)Mbp>
- Caskin1 (CASK interacting protein 1): Caskin1<tm1.1Tayk>/Caskin1<tm1.1Tayk> PMID:30359304
- Comt (catechol-O-methyltransferase): Comt<tm1(COMT)Xzho>/Comt<tm1(COMT)Xzho> PMID:24509724
- Cpeb3 (cytoplasmic polyadenylation element binding protein 3): Cpeb3<tm1.2Yshu>/Cpeb3<tm1.2Yshu> PMID:24155305
- Cyp21a1 (cytochrome P450, family 21, subfamily a, polypeptide 1): Cyp21a1<em1(IMPC)Tcp>/Cyp21a1<+>
- Dele1 (DAP3 binding cell death enhancer 1): Dele1<em2(IMPC)Ccpcz>/Dele1<em2(IMPC)Ccpcz>
- Disc1 (disrupted in schizophrenia 1): Disc1<tm1Kozo>/Disc1<tm1Kozo> PMID:21903668
- Fabp7 (fatty acid binding protein 7, brain): Fabp7<tm1Owad>/Fabp7<tm1Owad> PMID:16882015
- Gabra2 (gamma-aminobutyric acid type A receptor subunit alpha 2): Gabra2<tm1.1Geh>/Gabra2<tm1.1Geh> PMID:20807777
- Gabrb3 (GABRB3, gamma-aminobutyric acid type A receptor subunit beta 3): Gabrb3<tm2.1Uru>/Gabrb3<tm2.1Uru> PMID:26627235
- Gpr85 (G protein-coupled receptor 85): Gpr85<tm1Mima>/Gpr85<tm1Mima> PMID:18413613
- Hdac2 (histone deacetylase 2): Hdac2<tm1.2Rdp>/Hdac2<tm1.2Rdp> PMID:19424149
- Il1r1 (interleukin 1 receptor, type I): Il1r1<tm1Imx>/Il1r1<tm1Imx> PMID:19429130
- Kcnip3 (Kv channel interacting protein 3, calsenilin): Kcnip3<tm1Lex>/Kcnip3<tm1Lex> PMID:19223600
- Kcnt2 (potassium channel, subfamily T, member 2): Kcnt2<em1(IMPC)Mbp>/Kcnt2<em1(IMPC)Mbp>
- Lrfn2 (leucine rich repeat and fibronectin type III domain containing 2): Lrfn2<tm1.1Jaru>/Lrfn2<tm1.1Jaru> PMID:28604739
- Lrrtm1 (leucine rich repeat transmembrane neuronal 1): Lrrtm1<tm1.1Jaru>/Lrrtm1<tm1.1Jaru> PMID:21818371
- Marchf3 (membrane associated ring-CH-type finger 3): Marchf3<tm1b(EUCOMM)Hmgu>/Marchf3<tm1b(EUCOMM)Hmgu>
- Ms4a4a (membrane-spanning 4-domains, subfamily A, member 4A): Ms4a4a<em1(IMPC)Mbp>/Ms4a4a<em1(IMPC)Mbp>
- Nbea (neurobeachin): Nbea<Tg(GH1)240BNec>/Nbea<+> PMID:23153818
- Npsr1 (neuropeptide S receptor 1): Npsr1<em1Yfu>/Npsr1<+> PMID:31619542
- Plaat5 (phospholipase A and acyltransferase 5): Plaat5<em1(IMPC)Tcp>/Plaat5<em1(IMPC)Tcp>
- Ppp1r2 (protein phosphatase 1, regulatory inhibitor subunit 2): Ppp1r2<Gt(OST190571)Lex>/Ppp1r2<+> PMID:26558779
- Rasgrp3 (RAS, guanyl releasing protein 3): Rasgrp3<em1(IMPC)Wtsi>/Rasgrp3<em1(IMPC)Wtsi>
- Rnf103 (ring finger protein 103): Rnf103<tm1.1Thg>/Rnf103<tm1.1Thg> PMID:18958194
- Serac1 (serine active site containing 1): Serac1<em1(IMPC)Tcp>/Serac1<em1(IMPC)Tcp>
- Shank3 (SH3 and multiple ankyrin repeat domains 3): Shank3<tm2.2Yhj>/Shank3<tm2.2Yhj> PMID:27161151
- Slc8a2 (solute carrier family 8 (sodium/calcium exchanger), member 2): Slc8a2<tm1(cre)Hssh>/Slc8a2<tm1(cre)Hssh> PMID:12818181
- Sox2 (SRY (sex determining region Y)-box 2): Sox2<em1(IMPC)Mbp>/Sox2<+>
- Spire1 (spire type actin nucleation factor 1): Spire1<Gt(OST416113)Lex>/Spire1<Gt(OST416113)Lex> PMID:24345451
- Tmem225 (transmembrane protein 225): Tmem225<em1(IMPC)Mbp>/Tmem225<em1(IMPC)Mbp>
- Tmtc2 (transmembrane and tetratricopeptide repeat containing 2): Tmtc2<em2(IMPC)Kmpc>/Tmtc2<em2(IMPC)Kmpc>
- Tsx (testis specific X-linked gene): Tsx<tm1.2Jtl>/Y PMID:21912526
- Ubqln4 (ubiquilin 4): Ubqln4<em1(IMPC)Mbp>/Ubqln4<em1(IMPC)Mbp>
